# autosomal dominant intellectual developmental disorder 73

Organism: Drosophila melanogaster
Source: Alliance of Genome Resources disease annotations
Evidence codes: IEA electronic annotation

An autosomal dominant intellectual developmental disorder characterized by impaired intellectual development that ranges from mild to severe, speech delay, behavioral abnormalities, and nonspecific dysmorphic facial features that has material basis in heterozygous mutation in the TAF4 gene on chromosome 20q13.

Associated genes (1):
- Taf4 (TBP-associated factor 4): implicated via orthology, IEA based on TAF4 (Hsa)

Identifier: DOID:0061046
Synonyms: MRD73; T4ND; TAF4-RELATED DISORDERS; TAF4-related NDD; TAF4-related neurodevelopmental disorder
Parent terms: is a autosomal dominant intellectual developmental disorder
